Organism: Homo sapiens
Source: Harmonizome dataset COMPARTMENTS Experimental Protein Localization Evidence Scores
Set type: cellular component
Association: protein-cellular component associations by integrating evidence from experimental studies
Measurement: association by data aggregation

Genes (187):
SEPTIN9, SEPTIN7, FLNA, FHL2, SEPTIN2, LIMA1, PDLIM7, FABP2, WDR93, CALD1, ACTN4, ACTN1, LUZP1, CLK4, MARCHF7, VSTM2L, FRMD1, SLC25A48, DRC9, NPM3, H1-0, NIBAN2, SLC46A3, PDLIM4, DHDH,
PDLIM5, WDR35, CROCC, YOD1, LMO7, AVEN, MAD1L1, DBN1, RTN4R, STX6, STX8, WWC3, TRUB1, FAM216A, BFSP1, SLC3A2, CTDP1, MFSD6, LRCH1, ARHGAP33, SLC16A3, FNDC7, CNN3, SNAP25, ZNF185,
MARCKSL1, UBE2K, PSTK, ZNF74, CWC25, TRNAU1AP, LPIN2, ANO7, BCO2, SH3BP2, STRN3, PRKRIP1, RAI14, CARNMT1, FMO3, TMOD3, TGIF1, PARVA, SEPTIN10, CNNM4, MYH9, TRPC7, TNNC1, BZW2, MRPL34,
GSN, ERBB3, TARS1, EIF2B4, ARAP2, ATP6V1H, SEPTIN3, CFAP119, SEPTIN5, FGD4, ZNF174, MPRIP, TAGLN2, RNF25, PODXL, CENPB, ICE1, PRSS12, TMEM17, UQCC1, TLE1, JTB, KCNK6, MRPS10, APBB3,
SYNPO, TEKT5, TEKT2, NFATC2, P2RX4, RTRAF, ZNF846, NEGR1, NPFFR2, PLAT, NMT1, GANC, PSMD1, TCTN1, PRAMEF12, LHFPL2, WDR47, ENOX2, KNTC1, SCNN1D, YWHAG, ACTN2, GPR142, EXD3, CDC42EP4,
CDC42EP1, GPATCH2, DENND2B, LRIF1, PSMB3, ALG2, NOTCH3, SIGLEC10, XIRP1, TMTC2, FCHSD2, NCOA5, LSM6, FSD1L, ANAPC7, KCTD17, CRTAP, CTPS1, SMTN, COPB2, PSMD9, KLHL23, RPRD2, FLNB, DDX59,
ZC2HC1A, TAS2R42, EIF4EBP2, STAG2, CLEC16A, INTS6, KANSL1, ZNF768, SSH3, STRN, DHRSX, AMIGO3, NFE2, PPP1R12B, PPP1R12A, PGM1, LRRFIP2, ZFP62, TAF5, TMEM186, LYSMD4, DFFA, WASHC3, APOB, PHC3,
FAM53A, CEP72, NTAN1, SVIL, SZT2, NCAPG, DDX10, LCP1, ERAL1, ZC3H4, SHLD2, RPA1

Gene set: actin cytoskeleton
The part of the cytoskeleton (the internal framework of a cell) composed of actin and associated proteins. Includes actin cytoskeleton-associated complexes. (Gene Ontology, GO_0015629)
